Organism: Homo sapiens
Source: Harmonizome dataset GO Molecular Function Annotations 2023
Set type: molecular function
Association: gene-molecular function associations from curated gene annotations
Measurement: association by literature curation

Genes (44):
- MEPCE (methylphosphate capping enzyme)
- LSM2 (LSM2 homolog, U6 small nuclear RNA and mRNA degradation associated)
- LSM4 (LSM4 homolog, U6 small nuclear RNA and mRNA degradation associated)
- RBM22 (RNA binding motif protein 22)
- SNRPA1 (small nuclear ribonucleoprotein polypeptide A')
- CCNT2 (cyclin T2)
- DDX39B (DExD-box helicase 39B)
- LSM8 (LSM8 homolog, U6 small nuclear RNA associated)
- SNRNP35 (small nuclear ribonucleoprotein U11/U12 subunit 35)
- COIL (coilin)
- SNRPB2 (small nuclear ribonucleoprotein polypeptide B2)
- CDK9 (cyclin dependent kinase 9)
- RBMXL3 (RBMX like 3)
- SNU13 (small nuclear ribonucleoprotein 13)
- SART3 (spliceosome associated factor 3, U4/U6 recycling protein)
- GEMIN5 (gem nuclear organelle associated protein 5)
- C9orf78 (chromosome 9 open reading frame 78)
- DDX21 (DExD-box helicase 21)
- NCBP2 (nuclear cap binding protein subunit 2)
- PRPF4 (pre-mRNA splicing tri-snRNP complex factor PRPF4)
- SNRPD3 (small nuclear ribonucleoprotein D3 polypeptide)
- TUT1 (terminal uridylyl transferase 1, U6 snRNA-specific)
- HEXIM2 (HEXIM P-TEFb complex subunit 2)
- EIF5A (eukaryotic translation initiation factor 5A)
- TOE1 (target of EGR1, exonuclease)
- LSM10 (LSM10, U7 small nuclear RNA associated)
- RBM41 (RNA binding motif protein 41)
- SNRNP70 (small nuclear ribonucleoprotein U1 subunit 70)
- SF3B3 (splicing factor 3b subunit 3)
- HNRNPU (heterogeneous nuclear ribonucleoprotein U)
- RBMXL2 (RBMX like 2)
- EFTUD2 (elongation factor Tu GTP binding domain containing 2)
- LSM7 (LSM7 homolog, U6 small nuclear RNA and mRNA degradation associated)
- HNRNPC (heterogeneous nuclear ribonucleoprotein C)
- SNRPA (small nuclear ribonucleoprotein polypeptide A)
- PRPF8 (pre-mRNA processing factor 8)
- ISG20 (interferon stimulated exonuclease gene 20)
- LARP7 (La ribonucleoprotein 7, transcriptional regulator)
- RBM7 (RNA binding motif protein 7)
- CCNT1 (cyclin T1)
- LSM11 (LSM11, U7 small nuclear RNA associated)
- RNPC3 (RNA binding region (RNP1, RRM) containing 3)
- PRPF31 (pre-mRNA processing factor 31)
- HEXIM1 (HEXIM P-TEFb complex subunit 1)

Gene set: snRNA binding
Interacting selectively and non-covalently with a small nuclear RNA (snRNA). (Gene Ontology, GO_0017069)
Link: http://amigo.geneontology.org/amigo/term/GO:0017069
